microRNA set: RP11-108K14.4
Species: Homo sapiens
Database: miEAA, NPInter precursor

microRNAs (1):
- hsa-mir-29c
